mitochondrial complex IV deficiency nuclear type 7
Xenopus tropicalis, Alliance of Genome Resources disease annotations

A COX deficiency, benign infantile mitochondrial myopathy that has material basis in homozygous mutation in the COX6B1 gene on chromosome 19q13.12.

Identifier: DOID:0070494
Synonyms: MC4DN7
Parent terms: is a autosomal recessive disease; is a COX deficiency, benign infantile mitochondrial myopathy
Evidence codes: IEA electronic annotation

Associated genes (1):
- cox6b1 (cytochrome c oxidase subunit VIb polypeptide 1 (ubiquitous)): implicated via orthology, IEA based on COX6B1 (Hsa)
